Organism: Mus musculus
Source: MSigDB 2026.2.Mm, Mammalian Phenotype Ontology

Members (24):
- Rnf115 (ring finger protein 115)
- Marchf5 (membrane associated ring-CH-type finger 5)
- Ddx60 (DExD/H box helicase 60)
- Tmem268 (transmembrane protein 268)
- Ube2s (ubiquitin-conjugating enzyme E2S)
- Wwp2 (WW domain containing E3 ubiquitin protein ligase 2)
- Siglech (sialic acid binding Ig-like lectin H)
- Ddx46 (DEAD box helicase 46)
- Lsm3 (LSM3 homolog, U6 small nuclear RNA and mRNA degradation associated)
- Gpr183 (G protein-coupled receptor 183)
- Otud1 (OTU domain containing 1)
- Trim38 (tripartite motif-containing 38)
- Tmem106a (transmembrane protein 106A)
- Usp49 (ubiquitin specific peptidase 49)
- Usp21 (ubiquitin specific peptidase 21)
- Pik3cd (phosphatidylinositol-4,5-bisphosphate 3-kinase catalytic subunit delta)
- Mmp9 (matrix metallopeptidase 9)
- Rnf122 (ring finger protein 122)
- Ccdc50 (coiled-coil domain containing 50)
- Snrnp40 (small nuclear ribonucleoprotein 40 (U5))
- Irf9 (interferon regulatory factor 9)
- Adar (adenosine deaminase, RNA-specific)
- Marchf2 (membrane associated ring-CH-type finger 2)
- Prf1 (perforin 1 (pore forming protein))

Set: MP_INCREASED_CIRCULATING_INTERFERON_TYPE_I_LEVEL
increase in the amount in the blood of any of the cytokines that bind to the IFN-alpha receptor (IFNAR) complex, a heterodimer of IFNAR1 and IFNAR2 chains, and fulfill key functions in anti-viral immunity
Exact source: MP:0031708
